Organism: Homo sapiens
Source: CellMarker 2.0
Tissue: Spleen
Condition: normal

Marker genes (10):
- CAVIN2 (caveolae associated protein 2): experiment (PMID 32351704)
- GNG11 (G protein subunit gamma 11): experiment (PMID 32351704)
- ITGA2B (integrin subunit alpha 2b): experiment (PMID 32351704)
- MYL9 (myosin light chain 9): experiment (PMID 32351704)
- NRGN (neurogranin): experiment (PMID 32351704)
- PF4 (platelet factor 4): experiment (PMID 32351704)
- PIG6B: experiment (PMID 32351704)
- PPBP (pro-platelet basic protein): experiment (PMID 32351704)
- SPARC (secreted protein acidic and cysteine rich): experiment (PMID 32351704)
- TUBB1 (tubulin beta 1 class VI): experiment (PMID 32351704)

Cell type: Megakaryocyte, Spleen
Cell Ontology: CL:0000556
Papers: Single-cell RNA sequencing reveals the heterogeneity of liver-resident immune cells in human. Cell discovery 2020 (PMID 32351704)
